# BIOCARTA_KREB_PATHWAY

Organism: Homo sapiens
Source: MSigDB 2026.2.Hs, BioCarta pathways

The Citric Acid Cycle. The Krebs cycle, also called the citric acid cycle, is a fundamental metabolic pathway involving eight enzymes essential for energy production through aerobic respiration, and, like glycolysis, arose early in evolution. This pathway is also an important source of biosynthetic building blocks used in gluconeogenesis, amino acid biosynthesis, and fatty acid biosynthesis. The Krebs cycle takes place in mitochondria where it oxidizes acetyl-CoA, releasing carbon dioxide and extracting energy primarily as the reduced high-energy electron carriers NADH and FADH2. NADH and FADH2 transfer chemical energy from metabolic intermediates to the electron transport chain to create a different form of energy, a gradient of protons across the inner mitochondrial membrane. The energy of the proton gradient in turn drives synthesis of the high-energy phosphate bonds in ATP, the common energy currency of the cell used to drive a huge variety of reactions and processes. An acetyl-CoA molecule (2 carbons) enters the cycle when citrate synthase condenses it with oxaloacetate (4 carbons) to create citrate (6 carbons). One source of the acetyl-CoA that enters the Krebs cycle is the conversion of pyruvate from glycolysis to acetyl-CoA by pyruvate dehydrogenase. Acetyl-CoA is a key metabolic junction, derived not only from glycolysis but also from the oxidation of fatty acids. As the cycle proceeds, the Krebs cycle intermediates are oxidized, transferring their energy to create reduced NADH and FADH2. The oxidation of the metabolic intermediates of the pathway also releases two carbon dioxide molecules for each acetyl-CoA that enters the cycle, leaving the net carbons the same with each turn of the cycle. This carbon dioxide, along with more released by pyruvate dehydrogenase, is the source of CO2 released into the atmosphere when you breathe. The Krebs cycle, like other metabolic pathways, is tightly regulated to efficiently meet the needs of the cell and the organis. The irreversible synthesis of acetyl-CoA from pyruvate by pyruvate dehydrogenase is one important regulatory step, and is inhibited by high concentrations of ATP that indicate abundant energy. Citrate synthase, alpha-ketoglutarate dehydrogenase and isocitrate dehydrogenase are all key regulatory steps in the cycle and are each inhibited by abundant energy in the cell, indicated through high concentrations of ATP or NADH. The activity of the Krebs cycle is closely linked to the availability of oxygen, although none of the steps in the pathway directly use oxygen. Oxygen is required for the electron transport chain to function, which recycles NADH back to NAD+ and FADH2 back to FADH, providing NAD+ and ADH required by enzymes in the Krebs cycle. If the oxygen supply to a muscle cell or a yeast cell is low, NAD+ and FADH levels fall, the Krebs cycle cannot proceed forward, and the cell must resort to fermentation to continue making ATP. Some Krebs cycle enzymes require non-protein cofactors for activity, such as thiamine, vitamin B1. Insufficient quantities of this vitamin in the diet leads to decreased activity of pyruvate dehydrogenase and alpha-ketoglutarate dehydrogenase, and a decrease in the ability of the Krebs cycle to meet metabolic demands, causing the disease beriberi. Although the elucidation of the Krebs cycle remains one of the landmarks of biochemistry, aspects of the Krebs cycle and its enzymes are still actively researched in the modern proteomic era.

Members (8):
MDH1 IDH2 FH CS SUCLA2 OGDH ACO2 SDHA
